Increased size of the clitoris
Homo sapiens, Human Phenotype Ontology gene annotations

Identifier: HP:0040253
Parent terms: is a Abnormal size of the clitoris
Child terms with annotated genes: Clitoral hypertrophy (69)

Genes with this phenotype in their diseases (1):
- POR (cytochrome p450 oxidoreductase): Congenital adrenal hyperplasia due to cytochrome P450 oxidoreductase deficiency (ORPHA:95699, occasional)

Further genes annotated to more specific terms (68):
ORC4, DHCR7, BSCL2, GAD1, TALDO1, ZFPM2, ARID1B, NR5A1, WT1, ATIC, ORC1, UBR1, PEX6, MED25, WWOX, FGFR2, FIG4, GATA4, VAMP7, FRAS1, GMNN, CACHD1, HSD17B3, PEX11B, CYP11A1,
AR, PEX2, CEP152, KAT6B, PEX19, DONSON, RSPO1, ORC6, CYP11B1, CDC6, CDT1, UBE3B, CDC45, FDXR, NR0B1, PEX12, CCNQ, TOE1, COX7B, HSD3B2, VAC14, ATR, NDUFB11, HCCS, PEX14,
PEX10, PEX1, TOP2B, SOX9, PEX26, AGPAT2, PEX13, PEX5, INSR, CD96, PEX3, MAP3K1, PPP1R12A, PEX16, DHX37, SRY, TRAIP, ESCO2
